Organism: Mus musculus
Source: MSigDB 2026.2.Mm, Mammalian Phenotype Ontology

Members (14):
Lmod1, Lpar6, Itgb4, Cab39l, Ppt2, Aga, Asah1, Upk1a, Esr2, Ahr, Trp63, Sgpl1, Lamc2, Htr3a

Gene set: MP_ABNORMAL_URINARY_BLADDER_UROTHELIUM_MORPHOLOGY
any structural anomaly of the epithelial lining of the luminal space of the urinary bladder
Exact source: MP:0000540
